Transcription factor: NR2E1 (nuclear receptor subfamily 2 group E member 1)
Species: Homo sapiens
Database: ChEA3 tissue library, lymphatic
Content: genes co-expressed with the factor in samples of this tissue

Co-expressed genes (300):
RP11-159F24.2, ZEB2P1, AP001052.1, LL0XNC01-138C3.2, RP1-190J20.2, AC090154.1, RP11-201O14.2, CTBP2P5, ABCB11, DEFB127, CYCSP49, RP11-689E3.2, RP3-378P9.2, TRGJP1, MKRN5P, RP11-266I3.1, RBMY2FP, TRIM71, PRDM14, RP11-366M4.15, SRARP, PCDHGB9P, KRTAP3-1, ABCA1, RP11-368M16.3,
AP000687.1, OR1J1, CLLU1, PNPLA5, AC005086.1, HECW1, RP11-415I12.1, CTA-276O3.4, RP11-253I19.4, AC011742.3, RP11-367H5.8, DUTP7, ATP8A2P3, KLF2P1, AL353662.1, RP1-27O5.3, CAPN8, SLC18A1, TRAJ41, TRAJ36, AP000705.8, RP11-662B19.1, EREG, RP11-509P12.1, PIWIL3,
OPRM1, CFL1P1, C1orf141, REDIC1, RP3-453I5.2, RP13-130D24.1, CTSL, SUMO2P10, HYAL4, IGKV3D-7, COX7CP1, MTCO2P2, FLJ42102, CICP11, RP11-402L1.12, OR8S1, TM4SF20, RP11-109N23.5, REN, RP11-597D13.7, AKR1B10P2, UNC13C, NDUFB5P1, CHRNB3, AC008914.1,
CCDC160, MTRNR2L7, FFAR4, RPL21P123, CFAP206, RP11-420K14.3, RAX2, RP11-267N12.2, CTC-454I21.3, IL1RN, SLC30A2, RP11-413E6.11, ACOD1, HNRNPA1P3, CTB-20D2.1, EBAG9P1, RP11-231P20.6, RP11-478C6.4, TEKT1, MTND3P1, PTH2R, FARP2, AC024067.1, RP11-1223D19.5, HSPE1P11,
RP4-604A21.1, RP11-155N3.4, CTC-512J12.7, RP11-454H13.1, FAM9B, MYPN, SLC22A9, AC007919.19, RP11-30L15.4, CYCSP55, AL132640.1, RTBDN, TPM4P1, CYP2B7P, STC1, RNF113B, RP11-708L7.9, OR7A5, GLIS3, RP3-425C14.6, PABPC1P1, P2RX3, GJB2, IQCF3, DLX5,
MAS1, RP11-718B12.5, ART1, RP11-300D11.3, TARM1, VRTN, GABRA4, NFKB1, RPS17P5, RP11-77K12.7, RP11-182I10.1, SLC6A2, ANGPT4, PNLIPP1, AC013267.1, DPF1, RP11-462B18.1, CCDC83, IGKV3-20, OR52U1P, AC019206.1, TRAJ24, LTV1P1, RP11-44D5.1, GDF5-AS1,
RP11-302M6.4, MIA2, RP11-46H11.2, RP11-792A8.3, TRAJ4, HMGN1P3, FAM181B, RP1-223H12.5, RP11-570L14.1, GABRB2, RP11-588L15.1, OPN1LW, RNF223, MGAT4EP, UPF3AP3, RP5-1049G16.4, LRRC19, FABP7, CTD-2349B8.1, AC004953.1, IGKV1D-42, RPGRIP1, AL365202.1, RP11-484L7.2, NRG4,
RP11-616K22.1, AC005281.1, DUOXA2, USP29, IGHVII-23-1, PLSCR2, AC107081.1, STK31, ADAMTS9, ATP13A3, RP11-766H1.1, SLC41A2, PPP1R27, RP11-386I23.1, SLC28A2, DNAJB7, PPP1R13B, OR6K1P, FRG2C, NYAP2, CLEC3A, RP11-531F16.3, AC131263.1, MMP19, PCNPP1,
OTUD4, FTLP10, SPATA1, POU5F1P6, AC005086.2, AKR1B15, MTND4P23, CTBP2P4, RBBP8P1, RP11-176H8.1, ZNF562, NAP1L6P, CR1L, VWA3B, CH17-60O17.11, IGHVII-44-2D, FAM221B, OR2D3, AC073333.1, CTB-10G5.1, AL590762.11, SLC31A1, HSPD1P6, HCAR1, RP11-330L19.2,
GRM1, RPL35P2, SLC14A2, RUBCN, FAM180A, DYNLL1P2, AMD1P4, SAXO5, PTPN20, STAC2, NONOP2, RPL23AP55, MTRNR2L11, MEIOC, MIPEPP1, SUN3, NECTIN4-AS1, ZIK1P1, RPL7AP10, AKAP11, RP11-231N9.1, AF165138.7, CA4, RP11-188C12.2, LRRC37A5P,
RP11-333E13.2, CTC-435M10.3, ZNF486, PSG3, IGHV3-47, GJD4, TRPV3, RNF111, ZPLD1, ARHGAP42P5, PHACTR2P1, FITM1, AC006195.2, LMBR1, PRMT8, RP5-1073F15.1, STAU1, IGHVII-28-2, PTK6, ANKRD45, SSX6P, FNDC7, FCF1P7, ATP5MGL, TRAJ17,
CCSER1, RP11-677N16.1, PRDM7, BRAF, RP11-820K3.4, AGFG1, OR10AE1P, B3GNT4, FTLP6, ABC7-42418200C9.1, RP4-800M22.2, MTCO3P21, CCDC62, RP11-326A13.3, DPPA3, IZUMO2, MYH7B, ADGRF4, RP11-17P16.2, RP11-712B9.6, RAD51AP1P1, KCNJ9, PIWIL2, AC063976.7, SGSM1
